Organism: Danio rerio
Source: Gene Ontology annotations
Aspect: biological process
Further genes annotated only to more specific terms: 1216
Evidence codes: IBA biological aspect of ancestor; IEA electronic annotation

Genes annotated directly: involved in, IEA (10):
- farp2 (FERM, ARH/RhoGEF and pleckstrin domain protein 2)
- dld (deltaD)
- thrb (thyroid hormone receptor beta)
- tenm4 (teneurin transmembrane protein 4)
- thraa (thyroid hormone receptor alpha a)
- lama5 (laminin subunit alpha 5)
- erbb4b (erb-b2 receptor tyrosine kinase 4b)
- vdrb (vitamin D receptor b)
- vdra (vitamin D receptor a)
- thrab (thyroid hormone receptor alpha b)

Genes annotated directly: involved in, IBA (7):
- irx6a (iroquois homeobox 6a)
- axin1 (axin 1)
- irx4b (iroquois homeobox 4b)
- axin2 (axin 2 (conductin, axil))
- yy1b (YY1 transcription factor b)
- irx5a (iroquois homeobox 5a)
- irx4a (iroquois homeobox 4a)

GO term: cell development
The cellular developmental process in which a specific cell progresses from an immature to a mature state. Cell development start once cell commitment has taken place.
Identifier: GO:0048468
Parent terms: is a anatomical structure development; is a cellular developmental process; part of cell differentiation
Child terms with annotated genes: chondrocyte development (5); epithelial cell development (72); osteoblast development (1); germ cell development (87); glial cell development (69); hemopoiesis (332); cell maturation (51); developmental cell growth (40); myoblast development (1); neuron development (528); stem cell development (83); muscle cell development (157); cardiac cell development (35); notochord cell development (5); establishment of blood-brain barrier (6); pigment cell development (6); bone cell development (2)
